Organism: Homo sapiens
Source: miEAA, miRWalk GO mature

microRNAs (153):
hsa-miR-106b-3p hsa-miR-205-5p hsa-miR-324-5p hsa-miR-766-3p hsa-miR-148b-3p hsa-miR-93-3p hsa-miR-128-3p hsa-miR-222-3p hsa-miR-130b-3p hsa-miR-18a-5p hsa-miR-449a hsa-miR-320d hsa-miR-331-3p hsa-miR-455-3p hsa-miR-877-3p hsa-miR-423-5p hsa-miR-301a-3p hsa-miR-802 hsa-miR-34a-3p hsa-miR-34a-5p hsa-miR-19b-3p hsa-miR-590-5p hsa-miR-130a-3p hsa-miR-320a-3p hsa-miR-185-5p
hsa-miR-1-3p hsa-miR-96-5p hsa-miR-30e-3p hsa-miR-93-5p hsa-miR-103a-3p hsa-miR-449b-5p hsa-miR-744-5p hsa-miR-296-3p hsa-let-7e-5p hsa-miR-30a-5p hsa-miR-590-3p hsa-miR-92b-3p hsa-miR-141-3p hsa-miR-301b-3p hsa-miR-23a-3p hsa-miR-193b-3p hsa-miR-138-5p hsa-let-7c-5p hsa-miR-153-3p hsa-miR-192-5p hsa-miR-134-5p hsa-miR-361-5p hsa-miR-25-3p hsa-miR-10a-5p hsa-miR-126-5p
hsa-miR-421 hsa-miR-125a-5p hsa-miR-200c-3p hsa-miR-32-5p hsa-miR-23b-3p hsa-miR-214-3p hsa-miR-17-5p hsa-miR-320c hsa-miR-155-5p hsa-miR-342-3p hsa-miR-22-3p hsa-miR-221-3p hsa-let-7d-5p hsa-miR-320b hsa-miR-149-5p hsa-miR-29c-3p hsa-miR-378a-5p hsa-miR-132-3p hsa-miR-29a-3p hsa-miR-335-5p hsa-miR-182-5p hsa-miR-24-3p hsa-miR-30c-5p hsa-miR-217-5p hsa-miR-760
hsa-miR-106a-5p hsa-miR-1301-3p hsa-miR-99b-3p hsa-miR-615-3p hsa-miR-218-5p hsa-miR-27a-3p hsa-miR-140-5p hsa-miR-152-3p hsa-miR-146a-5p hsa-let-7a-5p hsa-miR-196b-5p hsa-miR-215-5p hsa-miR-425-5p hsa-miR-181c-5p hsa-miR-100-5p hsa-miR-143-3p hsa-miR-122-5p hsa-miR-26a-5p hsa-miR-375-3p hsa-miR-524-5p hsa-miR-504-5p hsa-miR-137-3p hsa-miR-98-5p hsa-miR-550a-5p hsa-miR-9-5p
hsa-miR-7-5p hsa-miR-30b-5p hsa-miR-378a-3p hsa-miR-17-3p hsa-miR-197-3p hsa-miR-16-5p hsa-miR-302b-3p hsa-miR-20a-5p hsa-miR-196a-5p hsa-miR-107 hsa-miR-423-3p hsa-miR-125b-5p hsa-let-7i-5p hsa-miR-92a-3p hsa-miR-708-5p hsa-miR-183-5p hsa-let-7b-5p hsa-miR-29b-3p hsa-miR-193a-3p hsa-miR-429 hsa-miR-28-3p hsa-miR-200b-3p hsa-miR-1260b hsa-miR-212-3p hsa-miR-106b-5p
hsa-miR-484 hsa-miR-373-3p hsa-miR-126-3p hsa-miR-145-5p hsa-miR-186-5p hsa-miR-34b-3p hsa-miR-181b-5p hsa-miR-652-3p hsa-miR-181a-5p hsa-miR-18a-3p hsa-miR-19a-3p hsa-miR-26b-5p hsa-miR-223-3p hsa-miR-30d-5p hsa-miR-21-5p hsa-miR-129-5p hsa-miR-148a-3p hsa-miR-204-5p hsa-miR-99a-5p hsa-miR-372-3p hsa-miR-124-3p hsa-miR-302c-3p hsa-miR-216a-5p hsa-miR-15a-5p hsa-miR-146b-5p
hsa-miR-498-5p hsa-miR-199a-5p hsa-miR-101-3p

microRNA set: GO0042127 regulation of cell proliferation
